Organism: Mus musculus
Source: Gene Ontology annotations
Aspect: biological process
Evidence codes: IBA biological aspect of ancestor; IEA electronic annotation; IMP mutant phenotype; ISO sequence orthology; ISS sequence or structural similarity

Genes annotated directly (9):
- Ezh2 (enhancer of zeste 2 polycomb repressive complex 2 subunit): involved in, IEA; ISO
- Pkp3 (plakophilin 3): involved in, IMP PMID:36689330
- Pagr1a (PAXIP1 associated glutamate rich protein 1A): involved in, IBA; ISO
- Stxbp4 (syntaxin binding protein 4): involved in, IEA; ISO
- Paf1 (Paf1, RNA polymerase II complex component): involved in, ISS; IEA; ISO
- Sack1d (scaffolding CK1 anchoring protein D): involved in, ISS; IBA; IEA; ISO
- Gli1 (GLI-Kruppel family member GLI1): involved in, IEA; ISO
- Cdc73 (cell division cycle 73, Paf1/RNA polymerase II complex component): involved in, ISS; IEA; ISO
- Tbx2 (T-box 2): involved in, IMP (part of melanocyte proliferation) PMID:26486273

Genes annotated directly: involved in, ISO (4):
Csf1r, Plcg2, Tbx1, Trp63

Further genes annotated to more specific terms (48):
- Lsm10 (U7 snRNP-specific Sm-like protein LSM10)
- Adam17 (a disintegrin and metallopeptidase domain 17)
- Larp7 (La ribonucleoprotein 7, transcriptional regulator)
- Dbf4 (DBF4 zinc finger)
- Ccne1 (cyclin E1)
- Tfdp1 (transcription factor Dp 1)
- Ccnd3 (cyclin D3)
- Mblac1 (metallo-beta-lactamase domain containing 1)
- Kcna5 (potassium voltage-gated channel, shaker-related subfamily, member 5)
- Cul4a (cullin 4A)
- Anxa1 (annexin A1)
- Ccnd1 (cyclin D1)
- Akt1 (Akt serine/threonine kinase 1)
- Cpsf3 (cleavage and polyadenylation specificity factor 3)
- Stox1 (storkhead box 1)
- Ccne2 (cyclin E2)
- Mtbp (MDM2 binding protein)
- Crebbp (CREB binding protein)
- Ddr2 (discoidin domain receptor family, member 2)
- Fgf10 (fibroblast growth factor 10)
- Rrm1 (ribonucleotide reductase M1)
- Rdx (radixin)
- Plcb1 (phospholipase C, beta 1)
- Kmt2e (lysine (K)-specific methyltransferase 2E)
- Mdm2 (MDM2 proto-oncogene)
- Mepce (methylphosphate capping enzyme)
- Rptor (regulatory associated protein of MTOR, complex 1)
- Stil (Scl/Tal1 interrupting locus)
- Adamts1 (ADAM metallopeptidase with thrombospondin type 1 motif 1)
- Plrg1 (pleiotropic regulator 1)
- Cyp1a1 (cytochrome P450, family 1, subfamily a, polypeptide 1)
- Ddx3x (DEAD box helicase 3, X-linked)
- Cpap (centrosome assembly and centriole elongation protein)
- Apex1 (apurinic/apyrimidinic endonuclease 1)
- Aif1 (allograft inflammatory factor 1)
- Anp32b (acidic nuclear phosphoprotein 32 family member B)
- Rrm2 (ribonucleotide reductase M2)
- Cul4b (cullin 4B)
- Rgcc (regulator of cell cycle)
- Ccnd2 (cyclin D2)
- Ube2e2 (ubiquitin-conjugating enzyme E2E 2)
- Eif4g1 (eukaryotic translation initiation factor 4, gamma 1)
- Pim1 (Pim1, proto-oncogene, serine/threonine kinase)
- Lsm11 (U7 snRNP-specific Sm-like protein LSM11)
- Ankrd17 (ankyrin repeat domain 17)
- Tert (telomerase reverse transcriptase)
- Egfr (epidermal growth factor receptor)
- Sass6 (SAS-6 centriolar assembly protein)

GO term: positive regulation of cell cycle G1/S phase transition
Any signaling pathway that activates or increases the activity of a cell cycle cyclin-dependent protein kinase to modulate the switch from G1 phase to S phase of the cell cycle.
Identifier: GO:1902808
Synonyms: up regulation of cell cycle G1/S phase transition; up-regulation of cell cycle G1/S phase transition; upregulation of cell cycle G1/S phase transition
Parent terms: is a positive regulation of cell cycle phase transition; is a regulation of cell cycle G1/S phase transition
Regulates: positively regulates cell cycle G1/S phase transition
Child terms with annotated genes: positive regulation of G1/S transition of mitotic cell cycle (48)
